S-nitrosoglutathione reductase (NADH) activity
Sus scrofa, Gene Ontology annotations

Catalysis of the reaction: S-nitrosoglutathione + NADH + H+ = S-(hydroxysulfenamide)glutathione + NAD+.

Identifier: GO:0080007
Parent terms: is a oxidoreductase activity, acting on the CH-OH group of donors, NAD or NADP as acceptor
Aspect: molecular function
Evidence codes: IEA electronic annotation

Genes annotated directly (2):
- AKR1A1 (aldo-keto reductase family 1 member A1): enables, IEA
- ADH5 (alcohol dehydrogenase 5 (class III), chi polypeptide): enables, IEA
